Kinase: PYK2 (protein tyrosine kinase 2 beta)
Species: Homo sapiens
Database: KEA3, The Kinase Library library
Content: substrates predicted from peptide-array kinase motifs

Predicted substrates (68):
ARAP3 ARHGAP42 ARHGAP5 ARHGEF1 ARHGEF12 ARHGEF2 AXL BCAR1 CAPN2 CASS4 CD226 CD244 CD84 CEP89 CHD1 CHD2 CRMP1 DENND2C DOK1 DOK2 EIF4A3 FAF2 FCRL3 FCRL4 FHIT
FRS2 FYB1 FYB2 GTF2E1 HDAC6 KLF3 KNL1 LAX1 LSM14B MKI67 MPIG6B NEDD9 NTRK1 PALMD PDGFRB PEAK1 PLEKHA6 PRPF31 PTK2B PTPRB R3HCC1L RABGAP1L RAPH1 SH2D2A SHC3
SIPA1L1 SKAP1 SKAP2 SLC39A3 SRCIN1 STING1 STX17 SYK TJP2 TMEM192 TOM1L1 TRIOBP U2SURP UNC119 VAV1 VAV2 WDR1 ZCCHC3
